Organism: Mus musculus
Source: miEAA, GO Annotations indirect mature

microRNAs (1):
mmu-miR-30e-5p

microRNA set: 4-aminobutyrate transaminase complex (GO:0032144)
